Organism: Drosophila melanogaster
Source: FlyBase phenotype annotations (phenotypic class, or the anatomical structure affected)

Genes whose perturbation gives this phenotype (2):
- dpr10 (defective proboscis extension response 10): dpr10<14-5> (larval stage) PMID:36271407; dpr10<MI03557-TG4.1> (larval stage) PMID:36271407
- nocte (no circadian temperature entrainment): nocte<d07154> (larval stage) PMID:36271407; nocte<1> (larval stage) PMID:36271407

Further genes annotated to more specific terms (169):
cher, lola, Mlp84B, lmd, hoip, mir-92b, Amph, SERCA, if, mir-8, Nuak, sxc, drl, Delta, east, tup, shakB, robo1, blow, Whamy, Svip, Pkg21D, da, vn, bsd,
byn, ptc, ths, mspo, SH3PX1, unc-13, kon, Khc, pnt, slou, ap, Pak, Grip, numb, polo, LanB1, flw, Msp300, spdo, dnt, Nlg2, eya, tok, Poxm, sns,
kn, wts, Mon1, Dyb, org-1, rols, wg, cora, tin, tum, Git, aos, Sin3A, ari-1, mys, Msp, kuk, mTor, Dr, sli, Sec5, Six4, pros, lqf, Wnt5,
Nos, ens, pon, TER94, barr, Sod1, Raf, Fmr1, Stacl, tn, salm, mib2, form3, esg, Gel, park, ed, C3G, mir-1, mid, dos, Pex5, shi, spi, Mef2,
fon, Dad, Antp, lms, htl, PIG-B, N, Sdc, vg, dpp, aop, csw, Smn, bocks, Syp, Tig, mas, Mitofilin, vnd, mbc, Chro, wb, Lam, Cdk1, myo,
sing, ab, Cln7, Pen, eve, ReepA, insc, cpx, cdm, twi, LanA, ksr, Sol1, RyR, Ras85D, Ubc10, WASp, beta4GalNAcTA, HLH54F, KaiR1D, rho, Fas3, Akt, nau, stau,
zip, Pink1, tey, GluRIIA, l(3)neo38, koi, rictor, DAAM, Egfr, foi, tub, Ubx, futsch, iav, pyr, sd, l(2)efl, Vrp1, klar

Phenotype: embryonic/larval hypodermal muscle
An embryonic/larval somatic muscle that is attached on at least one end to the hypodermis.
Identifier: FBbt:00058298
Synonyms: embryonic/larval body wall muscle
Parent terms: is a larval somatic muscle
Child terms with annotated genes: embryonic/larval hypodermal muscle cell (162); oblique muscle (46); transverse muscle (56); larval acute muscle (60); intersegmental muscle (9); longitudinal muscle (71); hypodermal muscle of prothorax (4); hypodermal muscle of mesothorax (9); hypodermal muscle of metathorax (9); hypodermal muscle of larval abdomen (111); larval internal muscle (107); larval external muscle (72)
